# nephrotic syndrome type 26

Organism: Mus musculus
Source: Alliance of Genome Resources disease annotations
Evidence codes: IEA electronic annotation; TAS traceable author statement

A familial nephrotic syndrome characterized by onset of proteinuria in the first months or years of life that has material basis in homozygous or compound heterozygous mutation in the LAMA5 gene on chromosome 20q13.

Associated genes (1):
- Lama5 (laminin, alpha 5): implicated, TAS (Lama5<mpc205H>) PMID:34774562 | implicated via orthology, IEA based on LAMA5 (Hsa)

Identifier: DOID:0061193
Synonyms: NEPHROTIC SYNDROME, IIA 26; NPHS26
Parent terms: is a autosomal recessive disease; is a familial nephrotic syndrome
